Organism: Homo sapiens
Source: Probes & Drugs

Targets (7):
- FTL (ferritin light chain): biochemical pActivity 4.3
- LEF: biochemical pActivity 4.9
- RORC (RAR related orphan receptor C): biochemical pActivity 4.95
- ALOX15 (arachidonate 15-lipoxygenase): biochemical pActivity 5.14
- HPGD (15-hydroxyprostaglandin dehydrogenase): biochemical pActivity 4.65
- USP2 (ubiquitin specific peptidase 2): biochemical pActivity 4.6
- MAPT (microtubule associated protein tau): biochemical pActivity 5.05

Compound: WAY-311239
